# early-onset dystonia and/or spastic paraplegia

Organism: Rattus norvegicus
Source: Alliance of Genome Resources disease annotations
Evidence codes: IEA electronic annotation

A dystonia characterized by variable onset of dystonia, spasticity, or both that has material basis in heterozygous mutation in the ATP5MC3 gene on chromosome 2q31.1.

Associated genes (6):
- Atp5mc1 (ATP synthase membrane subunit c locus 1): implicated via orthology, IEA based on ATPsynC (Dme)
- Atp5mc1l2 (ATP synthase membrane subunit c locus 1 like 2): implicated via orthology, IEA based on ATPsynC (Dme)
- Atp5mc2 (ATP synthase membrane subunit c locus 2): implicated via orthology, IEA based on ATPsynC (Dme)
- Atp5mc2l1 (ATP synthase membrane subunit c locus 2 like 1): implicated via orthology, IEA based on ATPsynC (Dme)
- Atp5mc2l2 (ATP synthase membrane subunit c locus 2 like 2): implicated via orthology, IEA based on ATPsynC (Dme)
- Atp5mc3 (ATP synthase membrane subunit c locus 3): implicated via orthology, IEA based on ATP5MC3 (Hsa), ATPsynC (Dme)

Identifier: DOID:0070445
Synonyms: ATP5G3-ASSOCIATED DISORDER; DYTSPG
Parent terms: is a autosomal dominant disease; is a hereditary spastic paraplegia; is a dystonia
